Organism: Mus musculus
Source: RegNetwork

Targets (1):
Max

Regulator: Mycl1 (Mycl proto-oncogene, bHLH transcription factor)
